Organism: Homo sapiens
Source: ChEA3 tissue library, heart
Content: genes co-expressed with the factor in samples of this tissue

Co-expressed genes (300):
RP11-114N19.5, RP11-763B22.11, RP11-320J16.1, TRAV37, IGLV8OR8-1, SLC25A47P1, LRRC34P1, RAB28P3, AARS1P1, AC009965.1, AC124944.4, AF254982.2, AP000244.11, CDY6P, CFTRP3, CH17-132F21.4, CST2P1, CTD-2011G17.1, CTD-2535P7.2, CTD-3020H12.3, CYCSP22, CYP2C61P, GU182353.1, IGHV3OR16-10, IGLVVI-25-1,
KRT128P, KRTAP8-3P, MED28P4, MTCYBP5, NPS, OR10T2, OR4K5, OR52J3, OR5BN1P, OR7G3, OR8U1, PIGPP4, POU5F1P7, PPIAP17, PRR21, RBM22P7, RP1-90J4.2, RP11-1137G4.4, RP11-113D6.3, RP11-154D9.1, RP11-163O19.10, RP11-281H11.2, RP11-285A15.1, RP11-296L20.1, RP11-323K10.1,
RP11-344A7.1, RP11-407A16.8, RP11-44K6.5, RP11-488I4.2, RP11-528M18.3, RP11-536C10.21, RP11-589M2.1, RP11-726G23.6, RP11-796L2.1, RP11-80F22.16, RP13-643D4.1, RP3-357I16.1, RPS29P24, RPS29P25, TRIM60P16, VENTXP2, XXBAC-BPG13B8.11, AC073464.6, CTD-2336O2.2, DEFA7P, IGHV3-29, RP11-408E5.6, AC062022.1, AC112719.1, RP11-492C2.1,
RP11-341A11.3, OR4Q2, RP11-740C1.2, RP3-358H7.1, RP3-431P23.2, SLC20A1P3, UBE2D3P4, WASF5P, AC003958.6, RP11-1079J22.1, ACTR3BP5, OR4F6, OR7E160P, RP11-715F10.6, RP3-455E7.1, RP11-56P9.6, GAPDHP53, PRAMEF22, RPSAP35, IGFL1P2, KATNBL1P4, ELL2P3, RP1-152L7.9, KRTAP4-5, OR4K3,
RP4-614C10.5, ACTR3BP1, OR4A50P, DEFB126, VN1R32P, FTLP19, RP11-222O23.1, NUP210P1, CTD-2026D23.1, RP3-378P9.2, TRAJ30, RP11-559N14.6, ZNF101P1, RP3-416J7.1, FKBP4P8, RP11-10A7.1, RP11-12N13.2, RP11-108N13.1, ANHX, CTD-2351A8.1, GUSBP12, RP11-223J15.2, RP11-197O8.1, RP11-33E15.1, RP11-745K9.2,
TCP11X3P, LL22NC03-23C6.12, LL22NC03-30E12.11, AC009963.4, RP11-535I24.2, HNRNPRP2, OR1I1, RCC2P2, PGBD4P2, RAB9BP1, VN1R35P, RP1-151B14.9, XGY1, IGLVI-56, CPXCR1, RPS6P23, MTND2P6, SNX33P1, PIEZO1P2, NACAP6, OR5J1P, RP11-638D14.1, IZUMO3, ZCCHC13, RP11-368E13.1,
FMO11P, RP11-536C10.20, NOTCH2P1, AJ239321.3, REXO1L3P, RP11-10A14.8, SGO1P2, OR6C72P, RBMY2EP, BIRC8, MRPL57P6, AC003045.1, RP11-358N4.6, RP11-18B16.1, NTF6A, RP11-587P21.1, HMGB1P42, RP11-395B20.2, AC010468.3, CH17-38B12.4, USP9YP26, RPS17P17, RP11-467L19.6, RPL5P2, MARK2P11,
MTCO1P43, OR14I1, TEX13A, FAM90A10, RP11-829H16.1, VN1R92P, RP11-570J4.2, ZNF736P1Y, KRTAP27-1, PYY3, AF238378.7, OR2G3, OR4G2P, DUX4L33, OR5H4P, AC092578.1, AC226150.3, AP1S2P1, CST8, AL645922.1, CR753845.1, RP11-326A19.2, RP11-603B24.6, RP11-635O16.1, SSU72L5,
AC114783.1, DEFB123, OR13Z3P, TBC1D3P6, OR5F1, SRGNP1, RP4-775C13.3, MRPS21P2, DUX4L45, C1QL1P1, CTD-2358C21.2, MSANTD2P1, RFPL4AP7, RP11-432M8.6, RP11-536C10.10, RP11-643N23.1, RP5-964H19.2, ZACNP1, OR5BL1P, TRIM77BP, CTB-47B8.4, BNIP3P6, CTD-2526A2.5, HPRT1P3, OR4R2P,
OR5AL1, RP11-406A20.5, RP11-73B8.3, AC053503.2, AGGF1P5, DDX43P2, GLUD1P5, GS1-54N10.1, PABPC1P12, RP1-321E8.4, RP11-453N3.1, AB019438.66, ABC12-47043100G14.2, ABC8-43014700C16.1, ABC9-43961700F1.1, ABHD17AP7, AC004386.3, AC005040.3, AC005042.1, AC005176.3, AC005626.3, AC005794.1, AC006070.12, AC006133.3, AC006335.10,
AC006445.1, AC006499.9, AC007064.29, AC007136.1, AC007322.3, AC007322.5, AC007967.2, AC008622.1, AC008641.1, AC008746.10, AC008984.5, AC008984.6, AC009121.1, AC009237.13, LINC03052, AC009237.6, AC009480.4, AC009491.1, AC009518.3, AC009892.2, AC009969.1, AC010086.5, AC010141.1, AC010141.6, AC010141.8,
AC010154.2, AC010518.2, AC010518.3, AC011380.1, AC012363.1, AC015818.6, AC016734.1, AC018902.1, AC019185.3, AC022210.1, AC023274.4, AC026449.1, AC037482.2, AC055866.1, AC063956.1, AC063956.2, AC069499.1, AC073130.2, AC078974.2, AC079150.2, AC083939.1, AC087651.1, AC090955.5, AC091304.1, AC092580.2

Transcription factor: SPZ1 (spermatogenic leucine zipper 1)
